Transcription factor: ZIC3 (Zic family zinc finger 3)
Species: Homo sapiens
Database: ChEA3 tissue library, ovary
Content: genes co-expressed with the factor in samples of this tissue

Co-expressed genes (300):
RP11-249L12.1, LRRC34P1, RP11-986E7.2, CEACAMP6, MTCO3P31, RP11-671E7.1, KRTAP21-4P, STARP1, RP11-409K15.1, PRSS41, IMMTP1, RP11-184I16.3, LIPT1P1, SYNDIG1L, AK2P2, RP11-622C24.1, RP1-224A6.8, ATP6AP1L, HNRNPCP1, DBF4P1, CCDC42, RPL23AP74, RP11-106E7.1, MESTP3, VPS26BP1,
CISH, HLA-J, UPF3AP2, AC006195.2, ELL2P1, C3orf85, RUSC1, RP11-155G15.3, IMP3P2, GAPDHP15, RP1-168P16.3, LIPE, RPEP3, TXLNB, GSTM3P2, RPL31P60, RPL7P52, ACKR2, RP11-62C3.8, H3C9P, VDAC1P1, CCDC28A, CGREF1, PTTG3P, CTA-963H5.5,
RP11-420K14.6, BRI3BPP1, AC005033.6, RP11-524L6.2, GLUD1P3, ALDH7A1P1, RP11-311D14.1, WHAMMP2, RPL7P49, RP11-578F21.4, RP11-556O9.4, EIF4BP6, PROB1, RPS27P25, HSP90AA4P, RS1, EIF4BP3, GPR149, PTP4A2, CRYZP1, SRP72P2, RP11-8H2.1, OR2L1P, MPRIPP1, RP11-62E14.2,
AC018638.1, CTD-3105H18.14, SESN1, AKAP3, ENTR1P2, ZNF732, KIAA1614, KCTD16, PDZPH1P, POLI, RP3-468K18.7, SPATA32, THUMPD1P1, CDK3, FTMT, MTCO1P28, RP11-325P15.2, RP11-440J4.2, OR5P3, ZC3H10, LL0XNC01-221F2.2, GZF1, ZFP69B, RP11-126O22.9, ADAD2,
RP11-606M12.1, TRGV2, GRK7, RP13-644M16.1, LRRC37A6P, KRT18P60, RP11-454P7.3, RP1-274L7.4, AL590235.1, TMEM14DP, AC002429.5, BNIP3P39, RP11-1415C14.4, GUCA1A, RPL4P6, CD226, NPM1P30, NKAIN3, LHFPL4, XKRX, CTD-2033D24.2, EEF1A1P25, TBL1Y, ZNF774, PPP4R1L,
RP11-77K12.5, ZNF286B, AC004158.1, AC007256.5, PRDX2P3, PPFIA4, RP11-402J7.2, NR2E3, LDHAL6FP, MTND1P10, MILR1, TIMM23B, AC002069.5, RBBP4P2, SREK1, RPL23AP7, YBX1P2, SPINK4, RP11-483E23.2, RP11-244F12.1, GNAQP1, RP11-436M15.1, AC017081.1, AC017081.3, GGTLC3,
CRACD, RP11-1319K7.1, RP11-195E2.2, PLPP4, RP11-640M9.4, USP36, BDP1P, SGCA, AL023875.1, BLACE, ZNF442, PTGES3L, HNRNPA1P72, AC243945.1, IFT70A, TRAV13-2, FKRP, ASB14, MTRF1LP2, AC108925.1, ZNF875, AC109829.2, RP11-142C4.5, CYP2F1, STAT6,
RPS10P14, RP11-134E15.2, NDUFAF7, DENND10P1, RP11-753G20.2, AC109486.1, RRN3P3, HTATSF1P1, RP11-101E3.5, BCORP1, MARCHF8, CHMP4BP1, USP42, GATC, RP11-391L3.5, RP3-423B22.5, PPIAP13, ZNF19, RASSF6, FBXL13, TRIM24, SLC22A25, CTD-2006C1.10, RP4-635E18.9, CACNA1E,
AL136097.1, KRT18P32, RP11-526A4.1, PABIR2, TSPAN17, DNAI4, SMARCB1, FRG1BP, ZC3H4, CCL14, ST20-MTHFS, RNF183, DNAI1, MARK2P4, NUP214, RP11-697N18.3, CTD-2514C3.1, TPTEP1, AC016142.1, AC104981.1, AL133335.1, TUBBP2, CACYBPP2, RP13-104F24.1, FSD1L,
TTC6, LEMD3, RP11-1264N5.1, NT5C3AP1, TMC2, LLNLF-187D8.1, RP11-6L6.2, CREG2, CD101, AC006042.8, GNRH1, RP11-467H10.1, NTAN1P2, FAM227A, GATAD2B, HOXD3, ZSCAN5DP, CALM2P3, TRPM8, BACH2, AC136616.2, RP11-313M3.1, CICP26, RP11-702F3.2, KRTAP3-3,
KRTAP3-2, MC3R, PGLS, MTATP6P7, RP1-99E18.2, RP11-136C24.3, CMC2, BAGE2, KCNC4, LSM14A, SAPCD1, RP11-815J4.6, RTL8A, PTPRB, GAPDHP55, ORC1, AC055733.1, RP11-485B17.9, AC159540.14, KRTAP16-1, IDO2, GPHB5, AC066615.1, RP11-822E23.5, POU5F1P4,
KCNRG, ACTR3B, CTC-281F24.3, ZNF675, BRPF3, NTPCR, ANKRD26P1, ST6GALNAC2P1, AC004813.1, SERBP1P6, RP11-369K16.1, DMC1, RPS11P6, ARHGEF10, MYLK4, ZNF521, NDST4, CXCL12, INSYN2A, RP11-949J7.8, RP11-216M21.1, RP11-1212A22.4, HM190170.1, RWDD4P2, PIP5K1B
